Organism: Mus musculus
Source: miEAA, miRTarBase mature

microRNAs (2):
mmu-miR-223-3p, mmu-miR-20a-5p

microRNA set: Rest
